Organism: Caenorhabditis elegans
Source: WormBase phenotype annotations

Genes whose perturbation gives this phenotype (1):
- strm-1 (Sterol 4-C-methyltransferase strm-1): (allele) WBPaper00034639

Phenotype: lipid modification variant
Variations in the covalent alteration of one or more components (eg: fatty acids, sterols etc.) in a lipid, resulting in a change in the properties of the lipid, compared to control.
Identifier: WBPhenotype:0001845
Parent terms: is a lipid metabolism variant
